Organism: Homo sapiens
Source: ChEA3 tissue library, muscle
Content: genes co-expressed with the factor in samples of this tissue

Co-expressed genes (300):
DENND4A, MBNL2, VCPIP1, SPAG9, CREBRF, INVS, PTPN14, PCDHGB3, FNIP1, POLK, DPYD, XRN1, SLC15A4, ESYT2, UBR5, ZBED6, NR3C1, SAMD8, PIGB, MAP3K2, BMAL1, PCDHGA9, AFTPH, STXBP5, SPG11,
DIAPH2, PDE8A, EGFR, USP32, PCDHGA6, ZC3H12C, RAB3GAP1, CARD6, RNF169, APLF, TAOK3, TMEM140, ATG2B, INO80, RP11-274B21.1, VTI1A, BLTP3B, ARHGEF12, HOOK3, CPED1, KCTD18, AL109923.1, TRIP11, MBNL1, PURA,
MIGA1, ABCC4, NBEAL1, ZNF460, RB1CC1, TRAPPC11, MLH3, EXOC8, RNF213, ARFGEF1, NPAT, CLIP4, TRPM7, RFFL, SNTB2, PHC3, GBP2, CRYBG3, SMG1P5, VPS13C, PTPDC1, PDE7B, RORA, PCDHGA5, THADA,
TOR1AIP2, MKLN1, LIN7C, TRIM4, AHI1, BNIP2, EPG5, GNPTAB, ABCA6, RIC1, RELCH, DENND4C, ANKRD28, CHMP1B, MET, IRF2, SIK2, PCDHGA8, CHM, ZBTB20, WDR7, SMG1P1, JADE2, SLC22A5, OTULIN,
SNX29, HECTD1, VPS13D, USP40, PCDHGB8P, SLC24A1, GDAP2, BIRC6, HIVEP2, TBC1D12, ATG7, FBXL4, SECISBP2L, SLC4A7, ZNF236, NFE2L3, CPSF2, BTBD8, TMEM33, ELK4, LONRF3, FMNL2, ATXN7, GS1-115G20.2, SNX13,
FGD4, CLIP1, RAPGEF6, AC096921.2, WASHC4, JMY, SLFN5, ZNF782, CEP350, PUS10, ZBTB11, ABCA1, RP11-214J9.1, CACUL1, POU5F1P5, JAK1, SMG1, ZNF148, CTD-2146O16.1, RP11-479F13.1, ZNF407, ROCK2, ST7L, UHMK1, FHIP2A,
INPP5B, CDC42BPA, UEVLD, CDK13, NCOA3, HACD4, GBE1, RP11-288H12.3, EIF4E2P1, MED13, SMG1P3, SDCCAG8, DST, RC3H1, HDAC4, AMPD3, HERC4, TUT7, ZNF805, ANKIB1, RP11-16E23.4, UBR2, PDE4D, ATM, RPL18AP2,
DMXL1, STON2, TCP11L2, AC017028.1, LRRK2, UHRF2, AC012066.1, KDM7A, IHO1, AC003989.4, SMG1P4, PDS5A, RP11-176H8.1, SLC9A7, IQGAP1, ARFGEF2, ITPR2, ZNF283, RLIMP1, ASH1L, RP11-613M10.8, INTS6, BNC2, GNE, SKIC3,
ZNF528, RAB3GAP2, PPFIA1, CARINH, ETF1P2, SLFN11, HCFC2, RALGAPA1, SLC7A5P2, LOC100421166, TTC39B, ZBTB16, AHCTF1, PPM1L, GABPB2, ZNF451, RELL1, TRAF3IP2, DSTYK, LYST, RUFY2, PCDHGB9P, IL6R, RP1-206D15.5, FOXO3,
BLTP1, UBR1, ARHGAP10, KDM4C, RP11-44D5.1, MPV17L, GAPVD1, DOCK5, UBE2W, ZNF573, RICTOR, FCHO2, ZNF417, RIF1, USP34, ZFYVE9, GIGYF2, AC092881.1, SP100, MON2, ANKRD12, FBXL20, AC090094.1, PDZD8, COX5BP2,
KLF9, IKZF2, EVA1C, ZNF654, PRXL2C, HFE, MYCBP2, NOCT, TBK1, EFR3A, BROX, USP54, PIKFYVE, XRRA1, MLKL, KIAA0825, RAB30, NIM1K, REV3L, PCNX1, ANKRD44, CRIM1, RP13-39P12.2, CFLAR, PCDHGA7,
MAP3K4, BRWD1, ZNFX1, CYP51A1P3, GOLGA4, RP11-188C12.2, SLC30A4, ABCA5, TRIM38, FOSL2, MYO9A, SETX, VPS13B, HSPBAP1, RASA2, PSME4, KMT2C, MKRN5P, SMIM14, ZNF577, AC104058.1, SBF2, RTEL1P1, ZEB1, HS3ST2

Transcription factor: ZBTB38 (zinc finger and BTB domain containing 38)
